GO term: termination of mitochondrial transcription
Species: Xenopus tropicalis
Database: Gene Ontology annotations
Description: A transcription termination process that completes the production of a primary mitochondrial transcript.
Identifier: GO:0006393
Synonyms: mitochondrial transcription termination; RNA transcription termination from mitochondrial promoter
Parent terms: is a mitochondrial RNA metabolic process; is a DNA-templated transcription termination; part of mitochondrial transcription
Aspect: biological process
Evidence codes: IBA biological aspect of ancestor

Genes annotated directly (1):
- mterf2 (mitochondrial transcription termination factor 2): involved in, IBA
